Organism: Caenorhabditis elegans
Source: Alliance of Genome Resources disease annotations
Evidence codes: IEA electronic annotation

Associated genes (1):
- fcd-2 (FANCD2): implicated via orthology, IEA based on FANCD2 (Hsa), Fancd2 (Dme), Fancd2 (Mmu)

Disease: Fanconi anemia complementation group D2
A Fanconi anemia that has material basis in compound heterozygous or homozygous mutation in the FANCD2 gene on chromosome 3p25.
Identifier: DOID:0111083
Synonyms: FA4; FACD; FAD2; FANCD; FANCD2; Fanconi anemia, complementation group D
Parent terms: is a autosomal recessive disease; is a Fanconi anemia
